# mmu-miR-299b-5p

Organism: Mus musculus
Source: DIANA-TarBase v9

Targets supported by HITS-CLIP (1):
Appbp2
